Organism: Homo sapiens
Source: ChEA3 tissue library, skin
Content: genes co-expressed with the factor in samples of this tissue

Co-expressed genes (300):
KHDC1P1 RP1-28C20.1 SNRPCP5 CTC-398G3.1 MTCO1P11 ZNF839P1 RPS12P5 RP1-95L4.2 CAPN11 PGAM1P6 OR52B5P PYY2 PSMD10P1 NARS1P2 TMOD2 CCR10 AF131215.1 ZMYM6 FRMD8P1 RP11-333E13.2 RP11-108B14.1 AC011290.5 BNIP3P40 NSMAF MAPK6P2
RPS23P5 TPST1 STK3 DMAC2L RP11-390F4.2 AC010150.1 EEF1A1P3 TBC1D3G IP6K2 RPS3AP44 CTD-2503O16.1 TBC1D3H POM121L7P CTB-134H23.2 RSL24D1P1 CGGBP1 FRA10AC1 URAHP TVP23BP1 TIGD7 RP3-375P9.2 FBXO10 AC000095.12 ZNF962P LSM3P4
MCFD2P1 SMIM8 PPIAL4E RP1-303A1.1 ANKRD26 RP11-449H3.3 PSMD7P1 DUSP12 AFG1L RP4-791K14.2 HIVEP1 TRIM13 GYG2P1 RPL5P4 CFAP20 MTHFR ZC3H8 AGBL2 LMO7DN BRD7 KRT18P57 LRRC63 GSTM4 TLE4 PABPC1P1
B4GALT3 RNF212 RPL36AP33 C12orf43 CHST7 LCMT1 TRIM17 CLEC20A WRAP73 OR6R2P CELA2A RNASEH1 SS18L1 CTD-2014N11.1 WDR73 BECN1 KIF28P SSX3 FICD MED11 ZNF791 AC109829.2 GDPD4 ZNF148 ANGEL2
CTC-329H14.1 RP11-848D3.4 CLPS RBMS2P1 ZNF561 ETFDH PI4KAP1 EIF2B4 ZNF789 TARM1 CCR6 RP5-854E16.2 RP11-447H19.4 RNF217 DEF8 TXNL4B CLHC1 CLEC4C CHD2 HHIPL1 C2orf15 CC2D2A BMP2K AC007394.3 ZNF439
SLC51A RBM28 SEPSECS SLC71A3P NOTCH2NLA ZNF683 SNX15 DNASE1L3 AC141586.5 C4BPA RCSD1 NRXN3 MED27 KMT2E NLRC3 CA5B RP11-204M4.2 ARID1B CYP7A1 FAM238A PI4KAP2 RP11-77H9.1 IGHVII-44-3 MYO1F FKBP9P1
TLR7 MRTFB RP11-347C12.1 ZMAT1 RCAN3 RP1-76C18.1 TFF2 CYB5R5 TPT1P7 RPL21P28 XAGE5 KLK2 SNRPD2P1 TMX3 CDH2 PPP2R2D SPN PDE1B AC066615.1 MPP4 RP11-248C1.3 SDS ZSCAN26 AC004953.1 LA16C-17H1.3
MDM4 PJA2 BAZ1A AAMDC SCOCP1 RRN3P1 PPIAP20 F2RL2 XCR1 RP11-745A24.1 RP11-555K12.1 PSG3 TFG ZNF529 NPIPB4 TXLNG LCAT MTND1P10 AL365202.1 ZCCHC2 KIAA0040 ZNF713 RP11-1079K10.1 RP11-328J14.2 VSTM1
ERCC5 SPAG11B RPL9P5 FCER1G ZC3H6 RPL21P41 GPR155 CTB-10G5.1 RP11-262H14.11 CTD-2017D15.1 GRK4 KLHL35 MS4A6A RP11-94D20.1 ZNF506 CTD-2195M18.2 KIF19 HPX HPR DGKE AC013429.5 TIRAP RP11-956J14.2 ELF2 BNIP3P28
POC1B PTER PPP1R12A GFRAL ELL2P1 RBBP6 FTLP6 AMZ1 ATAD2B PLEKHM3 RP11-766H1.1 MPV17L SEC14L5 HERC2P9 PPP1R21 STK4 KRABD5 FGD2 AC008810.1 AL135745.1 RAF1 ANKRD12 C1orf174 ZNF737 REL
CYTH4 PCMTD1P7 USP29 ZBED5 VPS13B SRSF11 OTUD7B RPL30P11 ZNF648 CASP10 FAM177A1 CTC-454I21.3 CLEC7A ZNF568 EXOSC6 AC008155.1 SIDT1 XX-CR54.1 LPAR6 RP11-1259L22.2 HTR3B CHN2 TBXAS1 CFP RP11-274M17.2
ANKRD44 FRY ENTPD1 RP11-52B19.10 LRRC39 RP11-597D13.7 RP3-449O17.1 ICE2 TET2 ATP5MGL DCUN1D2 EIF4ENIF1 DOCK8 ZNF264 MPEG1 MS4A7 GALNTL5 RP11-397J20.1 SLC47A1 KLF8 PDZD9 CH17-219N22.1 NCKAP1L PDE6A SYNRG

Transcription factor: ZNF641 (zinc finger protein 641)
